Calloselasma rhodostoma: curated Gene Ontology annotations
Source: UniProt-GOA
Evidence codes: EXP inferred from experiment; IDA direct assay

extracellular region (cellular component, GO:0005576)
- Q9PVF4 (Basic phospholipase A2 homolog W6D49): located in, EXP PMID:11054123
- P81382 (L-amino-acid oxidase): located in, EXP PMID:8080286
- Q9PVF1 (Acidic phospholipase A2 S1E6-a): located in, EXP PMID:11054123
- P30403 (Zinc metalloproteinase/disintegrin): located in, EXP PMID:2320569; located in, EXP PMID:8561498; located in, EXP PMID:2236100

L-amino-acid oxidase activity (molecular function, GO:0001716)
- P81382: enables, EXP PMID:11248687; enables, EXP PMID:8080286

L-phenylalaine oxidase activity (molecular function, GO:0106329)
- P81382: enables, EXP PMID:8080286

peptidase activity (molecular function, GO:0008233)
- P0CB14 (Snake venom metalloproteinase kistomin): enables, IDA PMID:18624975

regulation of cytokine activity (biological process, GO:0060300)
- Q9I841 (Snaclec rhodocytin subunit alpha): involved in, IDA PMID:20738764

venom-mediated suppression of platelet aggregation (biological process, GO:0044477)
- P0CB14: involved in, IDA PMID:18624975
